Organism: Homo sapiens
Source: Probes & Drugs

Targets (11):
- HDAC1 (histone deacetylase 1): cellular pActivity 7.35
- HDAC10 (histone deacetylase 10): cellular pActivity 7.35
- HDAC11 (histone deacetylase 11): cellular pActivity 7.35
- HDAC2 (histone deacetylase 2): cellular pActivity 7.35
- HDAC3 (histone deacetylase 3): cellular pActivity 7.35
- HDAC4 (histone deacetylase 4): cellular pActivity 7.35
- HDAC5 (histone deacetylase 5): cellular pActivity 7.35
- HDAC6 (histone deacetylase 6): cellular pActivity 7.35
- HDAC7 (histone deacetylase 7): cellular pActivity 7.35
- HDAC8 (histone deacetylase 8): cellular pActivity 7.35
- HDAC9 (histone deacetylase 9): cellular pActivity 7.35

Compound: KD 5170
